Organism: Rattus norvegicus (genes given as human orthologs)
Source: Harmonizome dataset MoTrPAC Rat Endurance Exercise Training
Set type: tissue sample
Association: gene-tissue sample association by differential expression of gene across tissue samples
Measurement: gene expression by RNA-seq

High expression (3):
- GSTO2 (glutathione S-transferase omega 2)
- DCUN1D2 (defective in cullin neddylation 1 domain containing 2)
- GDF1 (growth differentiation factor 1)

Low expression (2):
- SMARCB1 (SWI/SNF related BAF chromatin remodeling complex subunit B1)
- PRSS3 (serine protease 3)

Set: t67-small-intestine_male_2w
rat tissue sample identified by [tissue]_[sex]_[age in weeks] (Molecular Transducers of Physical Activity Consortium)
